Organism: Homo sapiens
Source: Harmonizome dataset HuGE Navigator Gene-Phenotype Associations
Set type: phenotype
Association: gene-phenotype associations by automated GWAS curation
Measurement: genetic association by text-mining

Genes (103):
- ACKR1 (atypical chemokine receptor 1 (Duffy blood group))
- ADAR (adenosine deaminase RNA specific)
- AQR (aquarius intron-binding spliceosomal factor)
- AR (androgen receptor)
- CD209 (CD209 molecule)
- CD81 (CD81 molecule)
- CFH (complement factor H)
- CKM (creatine kinase, M-type)
- CLEC4C (C-type lectin domain family 4 member C)
- CREBBP (CREB binding lysine acetyltransferase)
- CTLA4 (cytotoxic T-lymphocyte associated protein 4)
- CYP19A1 (cytochrome P450 family 19 subfamily A member 1)
- CYP3A4 (cytochrome P450 family 3 subfamily A member 4)
- DRD2 (dopamine receptor D2)
- EFEMP2 (EGF-like fibulin extracellular matrix protein 2)
- EIF2AK2 (eukaryotic translation initiation factor 2 alpha kinase 2)
- F13B (coagulation factor XIII B chain)
- FADD (Fas associated via death domain)
- FCGR2A (Fc gamma receptor IIa)
- FCGR2B (Fc gamma receptor IIb)
- GC (GC vitamin D binding protein)
- GNB3 (G protein subunit beta 3)
- GUCY2D (guanylate cyclase 2D, retinal)
- HLA-A (major histocompatibility complex, class I, A)
- HLA-B (major histocompatibility complex, class I, B)
- HLA-DQB1 (major histocompatibility complex, class II, DQ beta 1)
- HLA-DRB1 (major histocompatibility complex, class II, DR beta 1)
- ICAM1 (intercellular adhesion molecule 1)
- IFNA1 (interferon alpha 1)
- IFNA10 (interferon alpha 10)
- IFNA13 (interferon alpha 13)
- IFNA14 (interferon alpha 14)
- IFNA16 (interferon alpha 16)
- IFNA17 (interferon alpha 17)
- IFNA2 (interferon alpha 2)
- IFNA21 (interferon alpha 21)
- IFNA4 (interferon alpha 4)
- IFNA5 (interferon alpha 5)
- IFNA6 (interferon alpha 6)
- IFNA8 (interferon alpha 8)
- IFNAR1 (interferon alpha and beta receptor subunit 1)
- IFNAR2 (interferon alpha and beta receptor subunit 2)
- IFNB1 (interferon beta 1)
- IFNE (interferon epsilon)
- IFNG (interferon gamma)
- IFNGR1 (interferon gamma receptor 1)
- IFNGR2 (interferon gamma receptor 2)
- IFNK (interferon kappa)
- IFNW1 (interferon omega 1)
- IKBKE (inhibitor of nuclear factor kappa B kinase subunit epsilon)
- IL10 (interleukin 10)
- IL10RA (interleukin 10 receptor subunit alpha)
- IL6 (interleukin 6)
- IRAK4 (interleukin 1 receptor associated kinase 4)
- IRF1 (interferon regulatory factor 1)
- IRF5 (interferon regulatory factor 5)
- IRF7 (interferon regulatory factor 7)
- ITGAE (integrin subunit alpha E)
- ITGB3 (integrin subunit beta 3)
- JAK1 (Janus kinase 1)
- JAK2 (Janus kinase 2)
- LPL (lipoprotein lipase)
- MAPK14 (mitogen-activated protein kinase 14)
- MBL2 (mannose binding lectin 2)
- MC1R (melanocortin 1 receptor)
- MICB (MHC class I polypeptide-related sequence B)
- MX1 (MX dynamin like GTPase 1)
- MYD88 (MYD88 innate immune signal transduction adaptor)
- NFASC (neurofascin)
- NFKB1 (nuclear factor kappa B subunit 1)
- NRP1 (neuropilin 1)
- OAS1 (2'-5'-oligoadenylate synthetase 1)
- OAS2 (2'-5'-oligoadenylate synthetase 2)
- OAS3 (2'-5'-oligoadenylate synthetase 3)
- OASL (2'-5'-oligoadenylate synthetase like)
- PLAAT4 (phospholipase A and acyltransferase 4)
- PRKAR1B (protein kinase cAMP-dependent type I regulatory subunit beta)
- PRKRA (protein activator of interferon induced protein kinase EIF2AK2)
- RNASEL (ribonuclease L)
- RNF31 (ring finger protein 31)
- SAP30L (SAP30 like)
- SOCS1 (suppressor of cytokine signaling 1)
- SOCS3 (suppressor of cytokine signaling 3)
- SPTBN1 (spectrin beta, non-erythrocytic 1)
- STAT1 (signal transducer and activator of transcription 1)
- STAT2 (signal transducer and activator of transcription 2)
- TAP1 (transporter 1, ATP binding cassette subfamily B member)
- TAP2 (transporter 2, ATP binding cassette subfamily B member)
- TBK1 (TANK binding kinase 1)
- TGFB1 (transforming growth factor beta 1)
- THAP12 (THAP domain containing 12)
- TICAM1 (TIR domain containing adaptor molecule 1)
- TIRAP (TIR domain containing adaptor protein)
- TLR3 (toll like receptor 3)
- TLR7 (toll like receptor 7)
- TLR8 (toll like receptor 8)
- TLR9 (toll like receptor 9)
- TNF (tumor necrosis factor)
- TRAF6 (TNF receptor associated factor 6)
- TRAM1 (translocation associated membrane protein 1)
- TYK2 (tyrosine kinase 2)
- TYR (tyrosinase)
- VDR (vitamin D receptor)

Gene list: Dengue Hemorrhagic Fever
A dengue disease that occurs when a person experiences a second infection with a heterologous Dengue virus serotype, which is transmitted_by Aedes mosquito bite. The infection has_symptom hemorrhagic lesions of the skin, has_symptom thrombocytopenia, has_symptom reduction in the fluid part of the blood, and has_symptom high fever. (Human Disease Ontology, DOID_12206)
